# celecoxib pharmacokinetics pathway

Organism: Homo sapiens
Source: Rat Genome Database Pathway Ontology annotations
Evidence codes: EXP inferred from experiment

The pathway of processing - absorption, distribution, metabolism or elimination of celecoxib - a selective inhibitor of cyclooxygenase 2 used for the treatment of osteoarthritis and rheumatoid arthritis. Genetic variations can result in changes in the availability of the drug.

Genes annotated directly: EXP from SMPDB (8):
- UGT1A10 (UDP glucuronosyltransferase family 1 member A10)
- ADH1A (alcohol dehydrogenase 1A (class I), alpha polypeptide)
- CYP3A4 (cytochrome P450 family 3 subfamily A member 4)
- ADH1B (alcohol dehydrogenase 1B (class I), beta polypeptide)
- PTGS2 (prostaglandin-endoperoxide synthase 2)
- PTGS1 (prostaglandin-endoperoxide synthase 1)
- CYP2D6 (cytochrome P450 family 2 subfamily D member 6 (gene/pseudogene))
- CYP2C9 (cytochrome P450 family 2 subfamily C member 9)

Identifier: PW:0000762
Parent terms: is a celecoxib drug pathway
